Organism: Rattus norvegicus
Source: Gene Ontology annotations
Aspect: cellular component
Evidence codes: IBA biological aspect of ancestor; IDA direct assay; IEA electronic annotation; ISO sequence orthology; ISS sequence or structural similarity

Genes annotated directly (30):
- Ctnnd1 (catenin delta 1): is active in, ISO | located in, IEA; ISO
- Ddx6 (DEAD-box helicase 6): located in, IDA PMID:24141902
- Lama3 (laminin subunit alpha 3): located in, IDA PMID:16608848
- Pkp2 (plakophilin 2): is active in, IBA | located in, IDA PMID:16406610
- Jag1 (jagged canonical Notch ligand 1): located in, ISS; ISO
- Ctnnb1 (catenin beta 1): is active in, IBA | located in, IDA PMID:12533412; IDA PMID:12960056; IDA PMID:8834786; IEA; 1 more
- Lmo7 (LIM domain 7): located in, IDA PMID:15140894
- Fer (FER tyrosine kinase): located in, IDA PMID:12700184
- Abi2 (abl-interactor 2): is active in, ISO | located in, ISO
- Magi1 (membrane associated guanylate kinase, WW and PDZ domain containing 1): located in, ISS; ISO
- Itgb1 (integrin subunit beta 1): located in, IDA PMID:18579774
- Ehd4 (EH-domain containing 4): is active in, IEA; ISO
- Itga6 (integrin subunit alpha 6): located in, IDA PMID:16608848
- Ctnna1 (catenin alpha 1): is active in, IBA | located in, IDA PMID:8834786; IEA; ISO
- Apc (APC regulator of WNT signaling pathway): colocalizes with, ISS | located in, IEA; ISO
- Cdh2 (cadherin 2): is active in, IBA | located in, IDA PMID:12533412; IDA PMID:8834786; IEA; ISO
- Pacsin2 (protein kinase C and casein kinase substrate in neurons 2): is active in, ISO | located in, IEA
- Keap1 (Kelch-like ECH-associated protein 1): located in, IDA PMID:14506708
- Jup: is active in, IBA | located in, IDA PMID:8834786; IEA; ISO
- Myo1e (myosin IE): located in, ISS; ISO
- Lyn (LYN proto-oncogene, Src family tyrosine kinase): located in, IDA PMID:1709169
- Cdh5 (cadherin 5): is active in, ISO | located in, IEA; ISO
- Rdx (radixin): is active in, IBA | located in, IDA PMID:2500445
- Dag1 (dystroglycan 1): located in, IDA PMID:9117347
- Micall1 (MICAL-like 1): is active in, ISO
- Ssx2ip (SSX family member 2 interacting protein): located in, IDA PMID:12446711; IEA
- Fat2 (FAT atypical cadherin 2): is active in, IBA | located in, ISS; ISO
- Afdn: is active in, IBA | located in, IDA PMID:9334353; IEA; ISO
- Ceacam1 (CEA cell adhesion molecule 1): located in, IDA PMID:19948503; IEA
- Oxtr (oxytocin receptor): located in, IDA PMID:19003903

Genes annotated directly: is active in, IBA (36):
Prickle4, Lrrc1, Pdlim5, Cdh24, Cdh6, Cdh7, Pdlim1, Fat3, Cdhr18, Erbin, Pkp1, Cdh17, Cdh15, Fat4, Cdh20, Ajuba, Cdh10, Lrrc7, Celsr3, Pdlim2, Cdh11, Cdh18, Cdh9, Cdh8, Cdh22,
Ezr, Cdh13, Tp53bp2, Wtip, Cdh12, Shroom4, Shroom1, Vinac1, Pdlim4, Msn, Pdlim3

Genes annotated directly: located in, ISS; IEA; ISO (12):
Ahi1 Alox15b Cxadr Dll1 Klhl24 Mpp3 Niban2 Notch1 Ptprm Sh3bp1 Sorbs1 Trpv4

Genes annotated directly: is active in, IBA | located in, IEA; ISO (11):
Ajap1, Ctnna2, Ctnna3, Esam, Nectin1, Nectin4, Pard3, Pgm5, Pkp3, Pof1b, Vcl

Genes annotated directly: located in, ISO (24):
- Xirp1 (xin actin-binding repeat containing 1)
- Tln1 (talin 1)
- Flot2 (flotillin 2)
- Epha5 (EPH receptor A5)
- Cd99l2 (CD99 molecule-like 2)
- Ndrg1 (N-myc downstream regulated 1)
- Smad7 (SMAD family member 7)
- Plpp3 (phospholipid phosphatase 3)
- Mtss1 (MTSS I-BAR domain containing 1)
- Snap23 (synaptosome associated protein 23)
- Dsp (desmoplakin)
- Actb (actin, beta)
- Tgm1 (transglutaminase 1)
- Cyth3 (cytohesin 3)
- Rnd1 (Rho family GTPase 1)
- Tjp1
- Vegfa (vascular endothelial growth factor A)
- Bmpr2 (bone morphogenetic protein receptor type 2)
- Cdh3 (cadherin 3)
- Cdc42ep4 (CDC42 effector protein 4)
- Myh9 (myosin, heavy chain 9)
- Shroom3 (shroom family member 3)
- Cdca3 (cell division cycle associated 3)
- Efna5 (ephrin A5)

Genes annotated directly: located in, IEA; ISO (19):
- Crb1 (crumbs cell polarity complex component 1)
- Scrib (scribble planar cell polarity protein)
- Frmd4b (FERM domain containing 4B)
- Tmigd1 (transmembrane and immunoglobulin domain containing 1)
- Ccdc85c (coiled-coil domain containing 85C)
- Cnot12 (CCR4-NOT transcription complex subunit 12)
- Frmd5 (FERM domain containing 5)
- Dsc2 (desmocollin 2)
- Wnk3 (WNK lysine deficient protein kinase 3)
- Ccdc85b (coiled-coil domain containing 85B)
- Mpp7 (MAGUK p55 scaffold protein 7)
- Nectin3 (nectin cell adhesion molecule 3)
- Flot1 (flotillin 1)
- Zyx (zyxin)
- Frs2 (fibroblast growth factor receptor substrate 2)
- Dlg5 (discs large MAGUK scaffold protein 5)
- Ccdc85a (coiled-coil domain containing 85A)
- Ppp1ca (protein phosphatase 1 catalytic subunit alpha)
- Fermt2 (FERM domain containing kindlin 2)

Genes annotated directly: located in, IEA (22):
AABR07028615.1 Adam10 Adam15 Arhgap24 Ctnnd2 Cxadrl1 Cyth1 Cyth2 Epb41l5 Frmd4a Kifc3 Nexn Nphp1 Pip5k1c Ppp1r9b Sdcbp Tbcd Tmem204 Tmem47 Tnk2 Tspan33 Vezt

Genes annotated directly: is active in, IBA | located in, ISS; IEA; ISO (4):
- Arvcf (ARVCF, delta catenin family member)
- Cdh1 (cadherin 1)
- Pals1 (protein associated with LIN7 1, MAGUK p55 family member)
- Limd1 (LIM domain containing 1)

Genes annotated directly: is active in, IBA | located in, ISO (6):
- Mpp4 (MAGUK p55 scaffold protein 4)
- Add1 (adducin 1)
- Pdlim7 (PDZ and LIM domain 7)
- Jcad (junctional cadherin 5 associated)
- Nf2 (NF2, moesin-ezrin-radixin like (MERLIN) tumor suppressor)
- Shroom2 (shroom family member 2)

Shown not to apply (1):
- Dsp : located in, IDA PMID:2463257

Further genes annotated to more specific terms (7):
Camsap3 Dlg1 Lin7a Lin7b Lin7c Nectin2 Plekha7

GO term: adherens junction
A cell-cell junction composed of the epithelial cadherin-catenin complex. The epithelial cadherins, or E-cadherins, of each interacting cell extend through the plasma membrane into the extracellular space and bind to each other. The E-cadherins bind to catenins on the cytoplasmic side of the membrane, where the E-cadherin-catenin complex binds to cytoskeletal components and regulatory and signaling molecules.
Identifier: GO:0005912
Synonyms: cell-cell adherens junction
Parent terms: is a cell-cell junction
Child terms with annotated genes: spot adherens junction (1); zonula adherens (7); MPP7-DLG1-LIN7 complex (5)
